Gene set: PMC3728595-srep02327-s1.pdf-18-MAP3K4 MAP3K4
Species: Homo sapiens
Database: Enrichr library Rummagene kinases
Study: PMC3728595
Set type: gene sets mined from supplementary tables of open-access papers
Resource: https://rummagene.com/

Genes (70):
ANG, ANKAR, APTX, ARHGEF39, ATP5F1A, ATXN1, BOLA1, BUB1B, CADM1, CCL28, CD84, CDCA8, CHST7, COL19A1, CPLANE2, CST3, CTPS1, ELK4, ELP2, ERLIN1, FAM234B, FASTKD3, FBN1, GPAM, HAAO,
HECTD4, HSPA5, HYCC1, KIF27, LDAF1, LIMA1, LMAN1, LMNA, MANF, MBD5, MKI67, MKS1, MLF2, MXI1, NAV1, NETO2, NKAPD1, NMRK1, NSMCE3, P2RX7, PEAK1, PIM2, PRDM10, PRPSAP2, PSMC1,
QPCTL, SERPINA1, SLC26A2, SLC44A1, SORT1, SPCS1, STARD5, STIMATE, STT3A, TMEM177, TTC24, TUT4, TVP23A, TXNDC15, URI1, ZFP28, ZMIZ2, ZNF286A, ZNF286B, ZNF420
